Organism: Sus scrofa
Source: Gene Ontology annotations
Aspect: biological process
Evidence codes: IBA biological aspect of ancestor; IEA electronic annotation; ISS sequence or structural similarity

Genes annotated directly (2):
- NEXMIF (neurite extension and migration factor): involved in, IBA
- PLET1 (placenta expressed transcript 1): involved in, IBA; ISS

Genes annotated directly: involved in, IEA (9):
ADAM15, JAG1, CDKN2A, HOXA7, THBS1, RASA1, GDPD2, ACER2, SEMA3E

Further genes annotated to more specific terms (11):
APOD, CUL5, DLC1, DMTN, DUSP22, ITGB1BP1, MMP12, PHLDB2, RAB40C, RNF7, SERPINE1

GO term: negative regulation of cell-matrix adhesion
Any process that stops, prevents, or reduces the rate or extent of cell adhesion to the extracellular matrix.
Identifier: GO:0001953
Synonyms: down regulation of cell-matrix adhesion; down-regulation of cell-matrix adhesion; downregulation of cell-matrix adhesion
Parent terms: is a regulation of cell-matrix adhesion; is a negative regulation of cell-substrate adhesion
Regulates: negatively regulates cell-matrix adhesion
Child terms with annotated genes: negative regulation of focal adhesion assembly (9); negative regulation of endothelial cell-matrix adhesion (1); negative regulation of smooth muscle cell-matrix adhesion (2)
